# WP299 Nuclear receptors in lipid metabolism and toxicity

Organism: Homo sapiens
Source: miEAA, miRWalk Pathways mature

microRNAs (47):
- hsa-let-7b-5p
- hsa-let-7e-5p
- hsa-miR-10b-5p
- hsa-miR-758-3p
- hsa-miR-16-2-3p
- hsa-miR-27a-3p
- hsa-miR-20b-5p
- hsa-miR-422a
- hsa-miR-31-5p
- hsa-miR-27b-3p
- hsa-miR-488-5p
- hsa-miR-16-5p
- hsa-miR-148a-3p
- hsa-miR-215-5p
- hsa-miR-33b-5p
- hsa-miR-122-5p
- hsa-miR-10a-5p
- hsa-miR-192-5p
- hsa-miR-615-3p
- hsa-miR-488-3p
- hsa-miR-130a-3p
- hsa-miR-21-5p
- hsa-miR-132-3p
- hsa-miR-613
- hsa-miR-141-3p
- hsa-miR-1-3p
- hsa-miR-138-5p
- hsa-miR-331-3p
- hsa-miR-320c
- hsa-miR-26a-5p
- hsa-miR-296-5p
- hsa-miR-22-3p
- hsa-miR-26b-5p
- hsa-miR-125b-5p
- hsa-miR-33a-5p
- hsa-miR-92a-3p
- hsa-miR-451a
- hsa-miR-130b-3p
- hsa-miR-19a-3p
- hsa-miR-197-3p
- hsa-miR-182-5p
- hsa-miR-335-5p
- hsa-miR-519d-3p
- hsa-let-7a-5p
- hsa-miR-218-5p
- hsa-miR-125a-5p
- hsa-miR-124-3p
